Organism: Danio rerio
Source: Alliance of Genome Resources curated wild-type expression
Aspect: zebrafish anatomy

Genes expressed here (250):
- acana: (Larval:Days 21-29, RT-PCR) PMID:27821592
- ackr3b: (Adult, RNA in situ) PMID:19503807
- acp5a (acid phosphatase 5, tartrate resistant a): (Adult, RT-PCR) PMID:36755921
- adamts5: (Larval:Days 21-29, RT-PCR) PMID:27821592
- adgrg6: (Hatching:Long-pec, RNA in situ) PMID:19745155
- agr2: (Pharyngula:Prim-5, RNA in situ) PMID:34962934
- ahr2: (Adult, RT-PCR) PMID:17003102
- ahrrb: (Adult, RT-PCR) PMID:17003102
- aldh1a2 (aldehyde dehydrogenase 1 family, member A2): (Adult, western) PMID:37746310
- aldh1l1: (Adult, western) PMID:28096348
- aldh2.1: (Adult, RT-PCR) PMID:17312945
- aldh2.2: (Adult, RT-PCR) PMID:17312945
- amer1: (Adult, RT-PCR) PMID:31290212
- amer2: (Adult, RT-PCR) PMID:31290212
- amer3: (Adult, RT-PCR) PMID:31290212
- ap1s1: (Hatching:Long-pec, immunohistochemistry) PMID:19057675
- apoeb: (Juvenile:Days 30-44, RNA in situ) PMID:10090147; (Pharyngula:Prim-5, RNA in situ) PMID:9238027
- atm: (Adult, RT-PCR) PMID:35203601
- atp5f1a: (Adult, RT-PCR) PMID:31518507
- aurka: (Hatching:Long-pec, RNA in situ) PMID:23351126; (Pharyngula:Prim-5, RNA in situ) PMID:23351126
- avd: (Adult, RT-PCR) PMID:24204770
- bambia: (Adult, RT-PCR) PMID:17205186
- bdnf (brain derived neurotrophic factor): (Larval:Day 4, RNA in situ) PMID:11600319
- bglap: (Adult, RT-PCR) PMID:36755921; (Larval:Days 21-29, RT-PCR) PMID:27821592
- bmp1a (bone morphogenetic protein 1a): (Hatching:Long-pec, RNA in situ) PMID:31527654
- bmp2a (bone morphogenetic protein 2a): (Larval:Days 14-20, RNA in situ) PMID:15567728; (Larval:Days 7-13, RT-PCR) PMID:15567728
- bmp2b: (Larval:Days 7-13, RNA in situ) PMID:15567728; (Larval:Days 7-13, RT-PCR) PMID:15567728; 2 more
- bmp3: (Adult, RT-PCR) PMID:17205186
- bmp4: (Pharyngula:Prim-5, RNA in situ) PMID:9076679; (Pharyngula:Prim-5, RNA in situ) PMID:25617839; 1 more
- bmp8a (bone morphogenetic protein 8a): (Adult, RT-PCR) PMID:17205186
- ca2: (Adult, western) PMID:28096348
- ca6 (carbonic anhydrase 6): (Adult, RT-PCR) PMID:29230365
- casr: (Larval:Day 4, immunohistochemistry) PMID:24381181
- catip: (Pharyngula:Prim-5, RNA in situ) PMID:24475127
- ccl33.2: (Adult, RNA in situ) PMID:29760055
- ccl33.3: (Adult, RNA in situ) PMID:29760055
- ccn2a: (Pharyngula:Prim-5, RNA in situ) PMID:25617839
- cd63: (Juvenile:Days 45-89, RT-PCR) PMID:39741296; (Larval:Days 14-20, RT-PCR) PMID:39741296
- cd81a: (Juvenile:Days 45-89, RT-PCR) PMID:39741296; (Larval:Days 14-20, RT-PCR) PMID:39741296
- cd81b: (Juvenile:Days 45-89, RT-PCR) PMID:39741296; (Larval:Days 14-20, RT-PCR) PMID:39741296
- cd9a: (Larval:Days 14-20, RT-PCR) PMID:39741296; (Juvenile:Days 45-89, RT-PCR) PMID:39741296
- cd9b: (Juvenile:Days 45-89, RT-PCR) PMID:39741296; (Larval:Days 14-20, RT-PCR) PMID:39741296
- cep55l: (Adult, RT-PCR) PMID:25667221
- chrd: (Larval:Days 7-13, RNA in situ) PMID:17948314
- clpp: (Larval:Protruding-mouth, RT-PCR) PMID:34622167; (Adult, RT-PCR) PMID:34622167
- cnpy1: (Pharyngula:Prim-5, RNA in situ) PMID:16488878
- col1a1a (collagen, type I, alpha 1a): (Larval:Days 21-29, RT-PCR) PMID:27821592; (Larval:Protruding-mouth, RT-PCR) PMID:29336778
- col2a1a: (Larval:Days 21-29, RT-PCR) PMID:27821592; (Adult, RT-PCR) PMID:22623957
- col2a1b: (Larval:Protruding-mouth, RT-PCR) PMID:29336778
- col6a1: (Adult, RNA in situ) PMID:26221953
- ctsk: (Adult, RT-PCR) PMID:36755921
- cyp1a: (Adult, RT-PCR) PMID:17003102
- cyp26c1: (Adult, RT-PCR) PMID:16455818
- cyp51a1: (Pharyngula:Prim-25, RNA in situ) PMID:15827125
- dact2: (Adult, RT-PCR) PMID:17205186
- dcn: (Hatching:Long-pec, RNA in situ) PMID:19211552
- ddit3: (Larval:Protruding-mouth, RNA in situ) PMID:24627485
- dlx5a: (Adult, RT-PCR) PMID:17205186
- dpt: (Larval:Days 21-29, RNA in situ) PMID:23266816
- duox: (Larval:Protruding-mouth, RT-PCR) PMID:19494811
- dusp6: (Adult, RNA in situ) PMID:18701543; (Adult, RT-PCR) PMID:18701543
- enpp2: (Adult, RT-PCR) PMID:30629186
- enpp2l: (Adult, RT-PCR) PMID:30629186
- etv4: (Pharyngula:Prim-5, RNA in situ) PMID:25429520
- fam169aa: (Adult, RT-PCR) PMID:25504979
- fbln1: (Hatching:Long-pec, RNA in situ) PMID:31527654
- fbn1: (Adult, RT-PCR) PMID:35285860
- fgf10a: (Pharyngula:Prim-5, RT-PCR) PMID:36841347
- fgf10b: (Pharyngula:Prim-5, RT-PCR) PMID:36841347
- fgf11a: (Pharyngula:Prim-5, RT-PCR) PMID:36841347
- fgf12a: (Pharyngula:Prim-5, RT-PCR) PMID:36841347
- fgf12b (fibroblast growth factor 12b): (Pharyngula:Prim-5, RT-PCR) PMID:36841347
- fgf13a (fibroblast growth factor 13a): (Pharyngula:Prim-5, RT-PCR) PMID:36841347
- fgf13b (fibroblast growth factor 13b): (Pharyngula:Prim-5, RT-PCR) PMID:36841347
- fgf14 (fibroblast growth factor 14): (Larval:Protruding-mouth, RT-PCR) PMID:36841347
- fgf16: (Pharyngula:Prim-5, RT-PCR) PMID:36841347; (Adult, RT-PCR) PMID:36841347
- fgf17: (Pharyngula:Prim-5, RT-PCR) PMID:36841347
- fgf18a: (Pharyngula:Prim-5, RT-PCR) PMID:36841347; (Adult, RT-PCR) PMID:36841347
- fgf18b: (Pharyngula:Prim-5, RT-PCR) PMID:36841347
- fgf19: (Pharyngula:Prim-5, RT-PCR) PMID:36841347
- fgf1a: (Pharyngula:Prim-5, RT-PCR) PMID:36841347
- fgf1b: (Pharyngula:Prim-5, RT-PCR) PMID:36841347
- fgf2: (Pharyngula:Prim-5, RT-PCR) PMID:36841347
- fgf20a: (Pharyngula:Prim-5, RT-PCR) PMID:36841347; (Adult, RT-PCR) PMID:18701543; 2 more
- fgf20b: (Larval:Protruding-mouth, RT-PCR) PMID:36841347
- fgf21: (Pharyngula:Prim-5, RT-PCR) PMID:36841347
- fgf22: (Pharyngula:Prim-5, RT-PCR) PMID:36841347
- fgf23 (fibroblast growth factor 23): (Pharyngula:Prim-5, RT-PCR) PMID:36841347
- fgf24: (Adult, RT-PCR) PMID:36841347; (Pharyngula:Prim-5, RT-PCR) PMID:36841347
- fgf3: (Pharyngula:Prim-5, RT-PCR) PMID:36841347
- fgf4: (Pharyngula:Prim-5, RT-PCR) PMID:36841347
- fgf5: (Pharyngula:Prim-5, RT-PCR) PMID:36841347
- fgf6a: (Pharyngula:Prim-5, RT-PCR) PMID:36841347
- fgf6b: (Pharyngula:Prim-5, RT-PCR) PMID:36841347
- fgf7: (Pharyngula:Prim-5, RT-PCR) PMID:36841347; (Adult, RT-PCR) PMID:36841347
- fgf8a: (Pharyngula:Prim-5, RT-PCR) PMID:36841347; (Pharyngula:Prim-5, RNA in situ) PMID:26110841
- fgf8b: (Pharyngula:Prim-5, RT-PCR) PMID:36841347
- fgf9: (Pharyngula:Prim-5, RT-PCR) PMID:36841347
- fgfr1a: (Pharyngula:Prim-5, RT-PCR) PMID:36841347
- fgfr1b: (Pharyngula:Prim-5, RT-PCR) PMID:36841347
- fgfr2: (Adult, RT-PCR) PMID:36841347; (Pharyngula:Prim-5, RT-PCR) PMID:36841347
- fgfr3: (Pharyngula:Prim-5, RT-PCR) PMID:36841347; (Adult, RT-PCR) PMID:36841347
- fgfr4: (Pharyngula:Prim-5, RT-PCR) PMID:36841347; (Adult, RT-PCR) PMID:36841347
- flot2a: (Larval:Protruding-mouth, RNA in situ) PMID:15690489
- fn1b: (Hatching:Pec-fin, RNA in situ) PMID:28229859
- fosab: (Larval:Day 4, RNA in situ) PMID:36077499
- fosb: (Larval:Day 4, RNA in situ) PMID:36077499
- fras1: (Pharyngula:Prim-15, RNA in situ) PMID:18816440; (Pharyngula:Prim-15, immunohistochemistry) PMID:24232570; 3 more
- frem2a: (Hatching:Long-pec, RNA in situ) PMID:18816440
- frem3: (Pharyngula:Prim-5, RNA in situ) PMID:18816440
- fynb: (Hatching:Long-pec, RNA in situ) PMID:23045550
- gabra2a: (Larval:Protruding-mouth, RNA in situ) PMID:29124181
- gas5: (Adult, RT-PCR) PMID:38542412
- gata2b: (Pharyngula:Prim-25, RT-PCR) PMID:31110287
- gbx2 (gastrulation brain homeobox 2): (Pharyngula:Prim-5, RNA in situ)
- gdf6a: (Adult, RT-PCR) PMID:17205186
- gja5b: (Adult, RT-PCR) PMID:16845369
- gpc1a: (Adult, RT-PCR) PMID:33638212
- gpc1b: (Adult, RT-PCR) PMID:33638212
- gpc2: (Adult, RT-PCR) PMID:33638212
- gpc4: (Adult, RT-PCR) PMID:33638212
- gpc5a: (Adult, RT-PCR) PMID:33638212
- gpc5c: (Adult, RT-PCR) PMID:33638212
- gpc6a: (Adult, RT-PCR) PMID:33638212
- gpnmb: (Adult, RT-PCR) PMID:39983908
- hes1 (hes family bHLH transcription factor 1): (Adult, RT-PCR) PMID:17205186
- hey2: (Pharyngula:Prim-5, RNA in situ) PMID:25540193
- hmcn2: (Hatching:Long-pec, RNA in situ) PMID:31527654
- hoxa10b: (Pharyngula:Prim-15, RNA in situ) PMID:38861596
- hoxa9b: (Pharyngula:Prim-15, RNA in situ) PMID:38861596
- hoxc11a: (Pharyngula:Prim-15, RNA in situ) PMID:38861596
- hoxc11b: (Pharyngula:Prim-15, RNA in situ) PMID:38861596
- hoxc12a (homeobox C12a): (Pharyngula:Prim-15, RNA in situ) PMID:38861596
- hoxc12b: (Pharyngula:Prim-15, RNA in situ) PMID:38861596
- hoxc13a: (Pharyngula:Prim-15, RNA in situ) PMID:38861596
- hoxc13b: (Pharyngula:Prim-15, RNA in situ) PMID:38861596
- hoxd10a: (Pharyngula:Prim-15, RNA in situ) PMID:38861596
- hoxd11a: (Pharyngula:Prim-5, RNA in situ) PMID:33994355
- hoxd12a: (Pharyngula:Prim-5, RNA in situ) PMID:33994355
- hoxd9a: (Pharyngula:Prim-15, RNA in situ) PMID:38861596
- hspa5: (Pharyngula:Prim-5, RNA in situ) PMID:21920315; (Larval:Protruding-mouth, RNA in situ) PMID:24627485
- hspa9: (Adult, RT-PCR) PMID:34622167; (Larval:Protruding-mouth, RT-PCR) PMID:34622167
- hspd1: (Adult, northern) PMID:16204379; (Larval:Protruding-mouth, RT-PCR) PMID:34622167; 1 more
- ifit10 (interferon-induced protein with tetratricopeptide repeats 10): (Adult, RT-PCR) PMID:24950240
- ifit11: (Adult, RT-PCR) PMID:24950240
- ifit12: (Adult, RT-PCR) PMID:24950240
- ifit13p: (Adult, RT-PCR) PMID:24950240
- ifit16: (Adult, RT-PCR) PMID:24950240
- ifit7: (Adult, RT-PCR) PMID:24950240
- ifit8: (Adult, RT-PCR) PMID:24950240
- ifit9: (Adult, RT-PCR) PMID:24950240
- il1b: (Hatching:Long-pec, RNA in situ) PMID:35831435
- il22: (Pharyngula:Prim-25, RT-PCR) PMID:23999050; (Pharyngula:High-pec, RT-PCR) PMID:23999050; 11 more
- ints14: (Pharyngula:Prim-5, RNA in situ) PMID:38292235
- jag1a: (Adult, RT-PCR) PMID:17205186
- kank1a (KN motif and ankyrin repeat domains 1a): (Hatching:Long-pec, RNA in situ) PMID:27292017
- kank3: (Hatching:Long-pec, RNA in situ) PMID:27292017
- kank4: (Hatching:Long-pec, RNA in situ) PMID:27292017
- kat2a (lysine acetyltransferase 2A): (Hatching:Long-pec, RT-PCR) PMID:29174768
- kat2b: (Hatching:Long-pec, RT-PCR) PMID:29174768
- kazald3: (Adult, RNA-seq) PMID:41782814
- kcnj13: (Adult, RT-PCR) PMID:17553638
- kdrl: (Pharyngula:Prim-25, RNA in situ) PMID:9053314
- khdrbs1a: (Pharyngula:Prim-5, RNA in situ) PMID:29354154
- klf2a: (Hatching:Long-pec, RNA in situ) PMID:25625207
- letm1: (Larval:Days 7-13, RT-PCR) PMID:35697381; (Larval:Protruding-mouth, RT-PCR) PMID:35697381
- lmln: (Hatching:Long-pec, immunohistochemistry) PMID:23422038
- lonp1: (Larval:Protruding-mouth, RT-PCR) PMID:34622167; (Adult, RT-PCR) PMID:34622167
- mdka: (Adult, RT-PCR) PMID:17205186
- mgp: (Adult, RT-PCR) PMID:22623957
- mmp13a.1: (Larval:Days 21-29, RT-PCR) PMID:27821592
- mmp13b: (Larval:Days 21-29, RT-PCR) PMID:27821592
- mmp15b: (Pharyngula:Prim-5, RNA in situ) PMID:22684036
- mmp2: (Adult, RT-PCR) PMID:17003102
- mmp9: (Adult, RT-PCR) PMID:17003102
- mpeg1.1: (Adult, RT-PCR) PMID:36755921
- msx1b: (Adult, RNA in situ) PMID:18701543; (Pharyngula:Prim-5, RNA in situ) PMID:15772132; 1 more
- myf5: (Adult, RT-PCR) PMID:22623957
- myf6: (Adult, RT-PCR) PMID:22623957
- myha: (Larval:Protruding-mouth, RNA in situ) PMID:24523292; (Hatching:Pec-fin, RNA in situ) PMID:24523292
- myhc4: (Hatching:Pec-fin, RNA in situ) PMID:24523292; (Larval:Protruding-mouth, RNA in situ) PMID:24523292
- myhz2: (Larval:Protruding-mouth, RNA in situ) PMID:24523292; (Hatching:Pec-fin, RNA in situ) PMID:24523292
- mylpfa: (Adult, RT-PCR) PMID:22623957
- myod1: (Adult, RT-PCR) PMID:22623957
- myog (myogenin): (Adult, RT-PCR) PMID:22623957
- ncstn: (Adult, RT-PCR) PMID:25940938
- ngly1: (Adult, RT-PCR) PMID:35769264
- nkl.1: (Adult, RT-PCR) PMID:25813149
- nkl.2: (Adult, RT-PCR) PMID:25813149
- nkl.3: (Adult, RT-PCR) PMID:25813149
- nkl.4: (Adult, RT-PCR) PMID:25813149
- nog1: (Pharyngula:Prim-5, RNA in situ) PMID:25617839
- nog2: (Pharyngula:Prim-5, RNA in situ) PMID:25617839
- nr0b1: (Pharyngula:Prim-15, RNA in situ) PMID:22483435
- nup214: (Adult, RT-PCR) PMID:31186352
- ogt.1: (Pharyngula:Prim-5, RNA in situ) PMID:19383152
- pax7a: (Juvenile:Days 30-44, immunohistochemistry) PMID:17554685; (Larval:Days 14-20, immunohistochemistry) PMID:17554685
- pcdh8.1: (Pharyngula:Prim-5, RNA in situ) PMID:9693142
- plekhf2: (Adult, RT-PCR) PMID:35863537
- plod2: (Adult, western) PMID:27541483
- polrmt: (Adult, RT-PCR) PMID:34622167
- prg4a: (Adult, RT-PCR) PMID:25504979
- prss56: (Adult, RT-PCR) PMID:35285860
- ptch2: (Larval:Days 21-29, RNA in situ) PMID:9753672
- ptmab: (Hatching:Long-pec, immunohistochemistry) PMID:24032683
- pycard: (Adult, RT-PCR) PMID:39916610
- runx1: (Pharyngula:Prim-25, RT-PCR) PMID:31110287
- runx2a: (Adult, RT-PCR) PMID:22623957; (Larval:Days 21-29, RT-PCR) PMID:27821592
- runx2b: (Larval:Days 21-29, RT-PCR) PMID:27821592; (Adult, RT-PCR) PMID:22623957
- sall1a: (Adult, RT-PCR) PMID:17205186
- scinla: (Adult, RT-PCR) PMID:17548429
- scxa: (Larval:Protruding-mouth, RNA in situ) PMID:31100023
- scxb (scleraxis bHLH transcription factor b): (Larval:Protruding-mouth, RNA in situ) PMID:31100023
- sdc2: (Adult, RT-PCR) PMID:33638212
- sdc3: (Adult, RT-PCR) PMID:33638212
- sdc4: (Adult, RT-PCR) PMID:33638212
- serpinb1l1: (Adult, RT-PCR) PMID:36772997
- serpinb1l3: (Adult, RT-PCR) PMID:36772997
- slc12a7a: (Adult, RNA in situ) PMID:31472116; (Adult, RT-PCR) PMID:31472116
- slc12a7b: (Adult, RT-PCR) PMID:31472116; (Adult, RNA in situ) PMID:31472116
- slc2a10: (Adult, RT-PCR) PMID:21553381
- sox11a: (Adult, RT-PCR) PMID:17205186
- sox11b: (Adult, RT-PCR) PMID:17205186
- sox5: (Pharyngula:Prim-5, RNA in situ) PMID:25617839
- sp7: (Adult, RT-PCR) PMID:36755921
- spp1 (secreted phosphoprotein 1): (Larval:Days 21-29, RT-PCR) PMID:27821592
- spry1: (Larval:Day 5, RNA in situ) PMID:18729221
- spry4: (Pharyngula:Prim-5, RNA in situ) PMID:23168169
- st3gal2: (Pharyngula:Prim-25, RNA in situ) PMID:25534026
- sult1st4: (Adult, RT-PCR) PMID:25504979
- tfb2m: (Adult, RT-PCR) PMID:34622167
- tfec: (Pharyngula:Prim-15, RNA in situ) PMID:30286071
- tgfb1a: (Adult, RT-PCR) PMID:17003102
- tgfbr2b: (Adult, RT-PCR) PMID:17205186
- tmem230b (transmembrane protein 230b): (Pharyngula:Prim-5, RNA in situ) PMID:28542953
- tnfrsf11b: (Adult, RT-PCR) PMID:36755921
- topbp1: (Larval:Protruding-mouth, RNA in situ) PMID:26131719
- tsg101a: (Juvenile:Days 45-89, RT-PCR) PMID:39741296; (Larval:Days 14-20, RT-PCR) PMID:39741296
- ttk: (Adult, RT-PCR) PMID:18701543
- twist3: (Pharyngula:Prim-5, RNA in situ) PMID:17685477
- vgll4a: (Hatching:Long-pec, RNA in situ) PMID:29454044
- vwa2: (Hatching:Long-pec, immunohistochemistry) PMID:24232570; (Pharyngula:Prim-15, RNA in situ) PMID:24232570; 1 more
- wasla: (Adult, RT-PCR) PMID:25504979
- wnt10a: (Adult, RT-PCR) PMID:17185322
- wnt11: (Larval:Day 5, RNA in situ)
- yap1: (Adult, immunohistochemistry) PMID:26209644
- zbtb7b: (Hatching:Long-pec, immunohistochemistry) PMID:33994355; (Pharyngula:Prim-25, immunohistochemistry) PMID:33994355
- znf365: (Adult, RT-PCR) PMID:29042450
- znf687a: (Adult, RT-PCR) PMID:26849110
- znf687b: (Adult, RT-PCR) PMID:26849110

Further genes annotated to more specific terms (58):
- gja1b (gap junction protein alpha 1b)
- igf2a (insulin like growth factor 2a)
- igfbp2a (insulin like growth factor binding protein 2a)
- mettl14 (methyltransferase 14, N6-adenosine-methyltransferase non-catalytic subunit)
- ptk2ab (protein tyrosine kinase 2ab)
- cpe (carboxypeptidase E)
- postna (periostin, osteoblast specific factor a)
- sod3b (superoxide dismutase 3, extracellular b)
- msmo1 (methylsterol monooxygenase 1)
- tll1 (tolloid-like 1)
- pxna (paxillin a)
- yy1a (YY1 transcription factor a)
- fstl1b (follistatin like 1b)
- uba6 (ubiquitin like modifier activating enzyme 6)
- prss12 (serine protease 12)
- twist2 (twist2)
- ihha (Indian hedgehog signaling molecule a)
- shha (sonic hedgehog signaling molecule a)
- tbx2b (T-box transcription factor 2b)
- sb:cb166 (sb:cb166)
- sema3d (sema domain, immunoglobulin domain (Ig), short basic domain, secreted, (semaphorin) 3D)
- grhprb (glyoxylate and hydroxypyruvate reductase b)
- ogna (osteoglycin, paralog a)
- slc30a7 (solute carrier family 30 member 7)
- sbno2b (strawberry notch homolog 2b)
- notch3 (notch receptor 3)
- ccn2b (cellular communication network factor 2b)
- smad1 (SMAD family member 1)
- ptgdsb.1 (prostaglandin D2 synthase b, tandem duplicate 1)
- crip2 (cysteine rich protein 2)
- fosl2 (FOS like 2, AP-1 transcription factor subunit)
- admp (anti-dorsalizing morphogenic protein)
- trib3 (tribbles pseudokinase 3)
- spock3 (SPARC (osteonectin), cwcv and kazal like domains proteoglycan 3)
- cdkn1ca (cyclin dependent kinase inhibitor 1Ca)
- ugt8 (UDP glycosyltransferase 8)
- tbxta (T-box transcription factor Ta)
- lepr (leptin receptor)
- smoc2 (SPARC related modular calcium binding 2)
- col5a3a (collagen, type V, alpha 3a)
- adamts9 (ADAM metallopeptidase with thrombospondin type 1 motif, 9)
- sp5l (Sp5 transcription factor-like)
- edar (ectodysplasin A receptor)
- col27a1b (collagen, type XXVII, alpha 1b)
- ihhb (Indian hedgehog signaling molecule b)
- sox9a (SRY-box transcription factor 9a)
- pdzrn3b (PDZ domain containing RING finger 3b)
- myoc (myocilin)
- wnt9b (wingless-type MMTV integration site family, member 9B)
- ndst3 (N-deacetylase/N-sulfotransferase (heparan glucosaminyl) 3)
- clu (clusterin)
- apbb2b (amyloid beta precursor protein binding family B member 2b)
- col27a1a (collagen, type XXVII, alpha 1a)
- tfpia (tissue factor pathway inhibitor a)
- lft1 (lefty1)
- cmn (calymmin)
- pla2g12b (phospholipase A2, group XIIB)
- nog3 (noggin 3)

Structure: caudal fin
Fin that is the most posterior median fin. It is composed of a complex of three modified centra and modified neural and hemal arches and spines.
Identifier: ZFA:0001058
Synonyms: tail; tail fin
Parent terms: is a median fin; part of post-vent region
Child terms with annotated genes: caudal fin skeleton (70); caudal fin lower lobe (1); caudal fin vasculature (1)
